Organism: Homo sapiens
Source: miEAA, miRWalk GO mature

microRNAs (15):
- hsa-let-7a-5p
- hsa-let-7b-5p
- hsa-let-7f-5p
- hsa-miR-1226-3p
- hsa-miR-124-3p
- hsa-miR-16-5p
- hsa-miR-192-5p
- hsa-miR-193b-3p
- hsa-miR-215-5p
- hsa-miR-26b-5p
- hsa-miR-30a-5p
- hsa-miR-425-5p
- hsa-miR-615-3p
- hsa-miR-92a-3p
- hsa-miR-98-5p

microRNA set: GO0043140 atp dependent 3 5 dna helicase activity
